microRNA set: nucleosomal DNA binding (GO:0031492)
Species: Homo sapiens
Database: miEAA, GO Annotations indirect mature

microRNAs (759):
hsa-let-7a-2-3p, hsa-let-7a-5p, hsa-let-7b-5p, hsa-let-7c-3p, hsa-let-7c-5p, hsa-let-7d-5p, hsa-let-7e-5p, hsa-let-7f-5p, hsa-let-7g-3p, hsa-let-7g-5p, hsa-let-7i-3p, hsa-let-7i-5p, hsa-miR-1-3p, hsa-miR-1-5p, hsa-miR-100-5p, hsa-miR-103a-3p, hsa-miR-105-5p, hsa-miR-106a-5p, hsa-miR-107, hsa-miR-10a-3p, hsa-miR-10a-5p, hsa-miR-10b-5p, hsa-miR-1180-3p, hsa-miR-1183, hsa-miR-1184,
hsa-miR-1193, hsa-miR-1199-5p, hsa-miR-1200, hsa-miR-1202, hsa-miR-1205, hsa-miR-122-5p, hsa-miR-1224-3p, hsa-miR-1227-5p, hsa-miR-1228-3p, hsa-miR-1229-3p, hsa-miR-122b-5p, hsa-miR-1233-3p, hsa-miR-1236-3p, hsa-miR-1236-5p, hsa-miR-124-3p, hsa-miR-1244, hsa-miR-1245b-3p, hsa-miR-1249-5p, hsa-miR-1252-3p, hsa-miR-1255a, hsa-miR-1255b-2-3p, hsa-miR-1255b-5p, hsa-miR-1256, hsa-miR-1257, hsa-miR-125b-2-3p,
hsa-miR-125b-5p, hsa-miR-126-5p, hsa-miR-1260a, hsa-miR-1260b, hsa-miR-1261, hsa-miR-1262, hsa-miR-1266-5p, hsa-miR-1267, hsa-miR-127-5p, hsa-miR-1270, hsa-miR-1273h-5p, hsa-miR-1275, hsa-miR-1276, hsa-miR-128-3p, hsa-miR-1288-5p, hsa-miR-129-1-3p, hsa-miR-129-2-3p, hsa-miR-129-5p, hsa-miR-1293, hsa-miR-1295a, hsa-miR-1296-3p, hsa-miR-1297, hsa-miR-1298-5p, hsa-miR-1303, hsa-miR-1304-5p,
hsa-miR-1307-3p, hsa-miR-1323, hsa-miR-1343-3p, hsa-miR-136-3p, hsa-miR-137-3p, hsa-miR-139-3p, hsa-miR-139-5p, hsa-miR-141-3p, hsa-miR-141-5p, hsa-miR-142-3p, hsa-miR-143-3p, hsa-miR-145-5p, hsa-miR-1468-3p, hsa-miR-146a-3p, hsa-miR-146a-5p, hsa-miR-1470, hsa-miR-147b-3p, hsa-miR-148b-3p, hsa-miR-149-5p, hsa-miR-150-5p, hsa-miR-154-5p, hsa-miR-155-5p, hsa-miR-1587, hsa-miR-15a-5p, hsa-miR-16-1-3p,
hsa-miR-16-5p, hsa-miR-17-3p, hsa-miR-17-5p, hsa-miR-181a-5p, hsa-miR-181b-5p, hsa-miR-181c-5p, hsa-miR-181d-5p, hsa-miR-1825, hsa-miR-183-3p, hsa-miR-183-5p, hsa-miR-185-3p, hsa-miR-185-5p, hsa-miR-186-5p, hsa-miR-18a-3p, hsa-miR-18a-5p, hsa-miR-191-3p, hsa-miR-1913, hsa-miR-1914-5p, hsa-miR-1915-5p, hsa-miR-192-3p, hsa-miR-192-5p, hsa-miR-193b-3p, hsa-miR-194-5p, hsa-miR-196a-3p, hsa-miR-196a-5p,
hsa-miR-196b-5p, hsa-miR-197-3p, hsa-miR-199a-5p, hsa-miR-199b-5p, hsa-miR-19a-3p, hsa-miR-19a-5p, hsa-miR-19b-1-5p, hsa-miR-19b-2-5p, hsa-miR-19b-3p, hsa-miR-200a-3p, hsa-miR-202-3p, hsa-miR-202-5p, hsa-miR-203b-3p, hsa-miR-204-5p, hsa-miR-205-3p, hsa-miR-205-5p, hsa-miR-2052, hsa-miR-2053, hsa-miR-206, hsa-miR-21-5p, hsa-miR-210-5p, hsa-miR-2114-3p, hsa-miR-2116-3p, hsa-miR-214-5p, hsa-miR-215-5p,
hsa-miR-216a-3p, hsa-miR-216a-5p, hsa-miR-218-5p, hsa-miR-219a-5p, hsa-miR-22-3p, hsa-miR-221-3p, hsa-miR-221-5p, hsa-miR-222-3p, hsa-miR-222-5p, hsa-miR-223-5p, hsa-miR-224-5p, hsa-miR-2276-5p, hsa-miR-23a-5p, hsa-miR-23b-3p, hsa-miR-23b-5p, hsa-miR-24-3p, hsa-miR-25-3p, hsa-miR-2682-3p, hsa-miR-26a-5p, hsa-miR-26b-5p, hsa-miR-27a-3p, hsa-miR-27a-5p, hsa-miR-27b-3p, hsa-miR-28-5p, hsa-miR-299-5p,
hsa-miR-29a-5p, hsa-miR-29b-2-5p, hsa-miR-29b-3p, hsa-miR-302a-3p, hsa-miR-302a-5p, hsa-miR-3065-5p, hsa-miR-30a-3p, hsa-miR-30a-5p, hsa-miR-30b-3p, hsa-miR-30c-1-3p, hsa-miR-30c-2-3p, hsa-miR-30c-5p, hsa-miR-30d-3p, hsa-miR-30e-3p, hsa-miR-3119, hsa-miR-3120-3p, hsa-miR-3120-5p, hsa-miR-3122, hsa-miR-3130-3p, hsa-miR-3133, hsa-miR-3139, hsa-miR-3140-3p, hsa-miR-3140-5p, hsa-miR-3143, hsa-miR-3147,
hsa-miR-3148, hsa-miR-3154, hsa-miR-3157-5p, hsa-miR-3158-3p, hsa-miR-3158-5p, hsa-miR-3160-3p, hsa-miR-3162-3p, hsa-miR-3163, hsa-miR-3171, hsa-miR-3173-3p, hsa-miR-3176, hsa-miR-3182, hsa-miR-3183, hsa-miR-3187-3p, hsa-miR-3191-5p, hsa-miR-3194-3p, hsa-miR-3199, hsa-miR-32-5p, hsa-miR-320a-3p, hsa-miR-320c, hsa-miR-323a-5p, hsa-miR-323b-5p, hsa-miR-324-3p, hsa-miR-324-5p, hsa-miR-326,
hsa-miR-328-3p, hsa-miR-329-5p, hsa-miR-330-5p, hsa-miR-331-3p, hsa-miR-331-5p, hsa-miR-335-3p, hsa-miR-335-5p, hsa-miR-337-3p, hsa-miR-338-5p, hsa-miR-339-5p, hsa-miR-33a-5p, hsa-miR-33b-3p, hsa-miR-33b-5p, hsa-miR-340-5p, hsa-miR-342-3p, hsa-miR-342-5p, hsa-miR-346, hsa-miR-34a-5p, hsa-miR-34b-3p, hsa-miR-3529-3p, hsa-miR-3606-3p, hsa-miR-3606-5p, hsa-miR-3609, hsa-miR-361-3p, hsa-miR-3611,
hsa-miR-3613-3p, hsa-miR-3613-5p, hsa-miR-3614-5p, hsa-miR-3615, hsa-miR-3620-5p, hsa-miR-363-3p, hsa-miR-363-5p, hsa-miR-3654, hsa-miR-365a-3p, hsa-miR-365a-5p, hsa-miR-365b-5p, hsa-miR-3662, hsa-miR-3663-5p, hsa-miR-3667-3p, hsa-miR-367-3p, hsa-miR-367-5p, hsa-miR-3672, hsa-miR-3680-3p, hsa-miR-3681-3p, hsa-miR-3688-3p, hsa-miR-3689a-3p, hsa-miR-3689b-3p, hsa-miR-3689c, hsa-miR-3689d, hsa-miR-3691-5p,
hsa-miR-3692-3p, hsa-miR-370-3p, hsa-miR-370-5p, hsa-miR-373-3p, hsa-miR-374a-3p, hsa-miR-375-3p, hsa-miR-376a-2-5p, hsa-miR-376a-5p, hsa-miR-378a-3p, hsa-miR-378a-5p, hsa-miR-381-3p, hsa-miR-382-3p, hsa-miR-383-3p, hsa-miR-3908, hsa-miR-3910, hsa-miR-3912-3p, hsa-miR-3913-5p, hsa-miR-3915, hsa-miR-3924, hsa-miR-3925-3p, hsa-miR-3928-3p, hsa-miR-3934-3p, hsa-miR-3940-5p, hsa-miR-3942-5p, hsa-miR-3972,
hsa-miR-3973, hsa-miR-3978, hsa-miR-410-5p, hsa-miR-412-3p, hsa-miR-423-3p, hsa-miR-423-5p, hsa-miR-4252, hsa-miR-4255, hsa-miR-4257, hsa-miR-4259, hsa-miR-4260, hsa-miR-4261, hsa-miR-4262, hsa-miR-4263, hsa-miR-4280, hsa-miR-4282, hsa-miR-4283, hsa-miR-4284, hsa-miR-4288, hsa-miR-4289, hsa-miR-429, hsa-miR-4293, hsa-miR-4294, hsa-miR-431-5p, hsa-miR-4310,
hsa-miR-4311, hsa-miR-432-3p, hsa-miR-4323, hsa-miR-4324, hsa-miR-4328, hsa-miR-4418, hsa-miR-4421, hsa-miR-4423-5p, hsa-miR-4425, hsa-miR-4426, hsa-miR-4432, hsa-miR-4435, hsa-miR-4436b-5p, hsa-miR-4445-5p, hsa-miR-4446-3p, hsa-miR-4450, hsa-miR-4458, hsa-miR-4464, hsa-miR-4467, hsa-miR-4468, hsa-miR-4469, hsa-miR-4471, hsa-miR-4476, hsa-miR-4477a, hsa-miR-4483,
hsa-miR-4487, hsa-miR-4489, hsa-miR-4490, hsa-miR-4494, hsa-miR-4496, hsa-miR-449a, hsa-miR-449b-5p, hsa-miR-4500, hsa-miR-4504, hsa-miR-4507, hsa-miR-450a-1-3p, hsa-miR-450a-2-3p, hsa-miR-450b-5p, hsa-miR-4510, hsa-miR-4511, hsa-miR-4517, hsa-miR-4518, hsa-miR-4520-3p, hsa-miR-4524a-3p, hsa-miR-4525, hsa-miR-4531, hsa-miR-4533, hsa-miR-4539, hsa-miR-455-3p, hsa-miR-4635,
hsa-miR-4638-3p, hsa-miR-4643, hsa-miR-4647, hsa-miR-466, hsa-miR-4662b, hsa-miR-4665-5p, hsa-miR-4667-3p, hsa-miR-4668-3p, hsa-miR-4669, hsa-miR-4674, hsa-miR-4675, hsa-miR-4678, hsa-miR-4680-5p, hsa-miR-4684-5p, hsa-miR-4691-5p, hsa-miR-4698, hsa-miR-4699-5p, hsa-miR-4701-3p, hsa-miR-4701-5p, hsa-miR-4703-5p, hsa-miR-4705, hsa-miR-4713-5p, hsa-miR-4715-5p, hsa-miR-4720-3p, hsa-miR-4723-3p,
hsa-miR-4723-5p, hsa-miR-4724-5p, hsa-miR-4725-5p, hsa-miR-4727-3p, hsa-miR-4729, hsa-miR-4731-3p, hsa-miR-4738-3p, hsa-miR-4741, hsa-miR-4746-3p, hsa-miR-4747-5p, hsa-miR-4748, hsa-miR-4749-3p, hsa-miR-4755-3p, hsa-miR-4760-3p, hsa-miR-4760-5p, hsa-miR-4765, hsa-miR-4766-3p, hsa-miR-4766-5p, hsa-miR-4770, hsa-miR-4773, hsa-miR-4774-5p, hsa-miR-4775, hsa-miR-4777-5p, hsa-miR-4779, hsa-miR-4782-3p,
hsa-miR-4789-3p, hsa-miR-4790-3p, hsa-miR-4793-3p, hsa-miR-4793-5p, hsa-miR-4795-3p, hsa-miR-4796-3p, hsa-miR-4801, hsa-miR-4804-3p, hsa-miR-483-3p, hsa-miR-484, hsa-miR-485-3p, hsa-miR-485-5p, hsa-miR-486-5p, hsa-miR-490-3p, hsa-miR-490-5p, hsa-miR-491-3p, hsa-miR-491-5p, hsa-miR-493-3p, hsa-miR-493-5p, hsa-miR-494-5p, hsa-miR-495-3p, hsa-miR-496, hsa-miR-497-3p, hsa-miR-499a-5p, hsa-miR-499b-5p,
hsa-miR-5000-5p, hsa-miR-5001-3p, hsa-miR-5003-3p, hsa-miR-5006-5p, hsa-miR-5007-5p, hsa-miR-500a-5p, hsa-miR-5010-5p, hsa-miR-502-5p, hsa-miR-505-3p, hsa-miR-505-5p, hsa-miR-506-3p, hsa-miR-506-5p, hsa-miR-507, hsa-miR-508-3p, hsa-miR-508-5p, hsa-miR-5088-5p, hsa-miR-509-3-5p, hsa-miR-509-3p, hsa-miR-509-5p, hsa-miR-5090, hsa-miR-5092, hsa-miR-5093, hsa-miR-513a-3p, hsa-miR-513b-3p, hsa-miR-513b-5p,
hsa-miR-513c-3p, hsa-miR-515-5p, hsa-miR-516a-3p, hsa-miR-516b-3p, hsa-miR-5189-3p, hsa-miR-518a-5p, hsa-miR-518c-5p, hsa-miR-518d-5p, hsa-miR-518e-5p, hsa-miR-518f-5p, hsa-miR-5190, hsa-miR-5193, hsa-miR-5195-3p, hsa-miR-5196-3p, hsa-miR-5196-5p, hsa-miR-519a-5p, hsa-miR-519b-5p, hsa-miR-519c-5p, hsa-miR-519e-5p, hsa-miR-520c-5p, hsa-miR-520f-5p, hsa-miR-520g-3p, hsa-miR-520g-5p, hsa-miR-520h, hsa-miR-522-5p,
hsa-miR-523-5p, hsa-miR-524-3p, hsa-miR-525-3p, hsa-miR-526a-5p, hsa-miR-527, hsa-miR-532-3p, hsa-miR-539-3p, hsa-miR-543, hsa-miR-544a, hsa-miR-544b, hsa-miR-548a-3p, hsa-miR-548aa, hsa-miR-548ac, hsa-miR-548ah-3p, hsa-miR-548ah-5p, hsa-miR-548aj-5p, hsa-miR-548am-3p, hsa-miR-548ap-3p, hsa-miR-548ar-3p, hsa-miR-548as-3p, hsa-miR-548at-3p, hsa-miR-548av-3p, hsa-miR-548aw, hsa-miR-548ay-3p, hsa-miR-548bb-3p,
hsa-miR-548c-3p, hsa-miR-548d-3p, hsa-miR-548e-5p, hsa-miR-548f-5p, hsa-miR-548g-3p, hsa-miR-548g-5p, hsa-miR-548h-3p, hsa-miR-548l, hsa-miR-548n, hsa-miR-548o-3p, hsa-miR-548p, hsa-miR-548s, hsa-miR-548t-3p, hsa-miR-548x-5p, hsa-miR-548z, hsa-miR-555, hsa-miR-557, hsa-miR-5571-5p, hsa-miR-5572, hsa-miR-558, hsa-miR-5586-3p, hsa-miR-5589-3p, hsa-miR-5589-5p, hsa-miR-559, hsa-miR-5681a,
hsa-miR-5681b, hsa-miR-5682, hsa-miR-5688, hsa-miR-5691, hsa-miR-5692a, hsa-miR-5693, hsa-miR-5696, hsa-miR-5698, hsa-miR-5699-3p, hsa-miR-5699-5p, hsa-miR-570-3p, hsa-miR-5702, hsa-miR-574-5p, hsa-miR-579-3p, hsa-miR-583, hsa-miR-585-5p, hsa-miR-588, hsa-miR-589-3p, hsa-miR-590-3p, hsa-miR-591, hsa-miR-605-3p, hsa-miR-605-5p, hsa-miR-606, hsa-miR-6069, hsa-miR-6071,
hsa-miR-6075, hsa-miR-6088, hsa-miR-6124, hsa-miR-6127, hsa-miR-6129, hsa-miR-613, hsa-miR-6130, hsa-miR-6131, hsa-miR-6133, hsa-miR-6134, hsa-miR-615-3p, hsa-miR-618, hsa-miR-620, hsa-miR-626, hsa-miR-627-3p, hsa-miR-629-3p, hsa-miR-629-5p, hsa-miR-630, hsa-miR-632, hsa-miR-633, hsa-miR-640, hsa-miR-642a-5p, hsa-miR-644a, hsa-miR-648, hsa-miR-6501-5p,
hsa-miR-6502-3p, hsa-miR-6503-3p, hsa-miR-6504-3p, hsa-miR-6507-3p, hsa-miR-6509-3p, hsa-miR-651-3p, hsa-miR-6510-3p, hsa-miR-6512-3p, hsa-miR-6513-5p, hsa-miR-6515-3p, hsa-miR-652-3p, hsa-miR-654-3p, hsa-miR-656-3p, hsa-miR-659-3p, hsa-miR-661, hsa-miR-664a-3p, hsa-miR-664b-3p, hsa-miR-671-5p, hsa-miR-6720-5p, hsa-miR-6731-5p, hsa-miR-6734-3p, hsa-miR-6736-5p, hsa-miR-6738-3p, hsa-miR-6742-3p, hsa-miR-6745,
hsa-miR-6746-3p, hsa-miR-6748-3p, hsa-miR-6748-5p, hsa-miR-6749-3p, hsa-miR-6751-3p, hsa-miR-6751-5p, hsa-miR-6756-5p, hsa-miR-6757-3p, hsa-miR-6759-3p, hsa-miR-676-5p, hsa-miR-6760-5p, hsa-miR-6764-3p, hsa-miR-6766-3p, hsa-miR-6766-5p, hsa-miR-6767-3p, hsa-miR-6768-5p, hsa-miR-6769a-5p, hsa-miR-6769b-3p, hsa-miR-6769b-5p, hsa-miR-6770-3p, hsa-miR-6772-5p, hsa-miR-6775-5p, hsa-miR-6776-5p, hsa-miR-6779-5p, hsa-miR-6780a-5p,
hsa-miR-6781-3p, hsa-miR-6782-3p, hsa-miR-6783-3p, hsa-miR-6783-5p, hsa-miR-6786-5p, hsa-miR-6788-5p, hsa-miR-6792-3p, hsa-miR-6792-5p, hsa-miR-6795-3p, hsa-miR-6797-5p, hsa-miR-6801-5p, hsa-miR-6803-5p, hsa-miR-6805-3p, hsa-miR-6811-3p, hsa-miR-6815-3p, hsa-miR-6816-3p, hsa-miR-6819-3p, hsa-miR-6822-3p, hsa-miR-6823-3p, hsa-miR-6824-3p, hsa-miR-6824-5p, hsa-miR-6826-3p, hsa-miR-6828-3p, hsa-miR-6830-3p, hsa-miR-6832-3p,
hsa-miR-6838-3p, hsa-miR-6839-3p, hsa-miR-6841-3p, hsa-miR-6846-3p, hsa-miR-6847-5p, hsa-miR-6849-3p, hsa-miR-6851-5p, hsa-miR-6856-3p, hsa-miR-6857-5p, hsa-miR-6859-3p, hsa-miR-6864-3p, hsa-miR-6865-3p, hsa-miR-6867-5p, hsa-miR-6868-3p, hsa-miR-6869-5p, hsa-miR-6870-3p, hsa-miR-6870-5p, hsa-miR-6872-3p, hsa-miR-6876-3p, hsa-miR-6876-5p, hsa-miR-6877-3p, hsa-miR-6878-5p, hsa-miR-6880-5p, hsa-miR-6887-3p, hsa-miR-6888-5p,
hsa-miR-6890-3p, hsa-miR-6891-5p, hsa-miR-6892-3p, hsa-miR-7-1-3p, hsa-miR-7-2-3p, hsa-miR-7-5p, hsa-miR-708-5p, hsa-miR-7109-3p, hsa-miR-7109-5p, hsa-miR-7110-3p, hsa-miR-7111-3p, hsa-miR-7111-5p, hsa-miR-7151-3p, hsa-miR-7151-5p, hsa-miR-7157-5p, hsa-miR-7158-3p, hsa-miR-7162-5p, hsa-miR-744-3p, hsa-miR-744-5p, hsa-miR-759, hsa-miR-760, hsa-miR-765, hsa-miR-766-3p, hsa-miR-766-5p, hsa-miR-767-3p,
hsa-miR-7703, hsa-miR-7705, hsa-miR-7847-3p, hsa-miR-7850-5p, hsa-miR-7853-5p, hsa-miR-7977, hsa-miR-8052, hsa-miR-8055, hsa-miR-8057, hsa-miR-8059, hsa-miR-8061, hsa-miR-8063, hsa-miR-8065, hsa-miR-8070, hsa-miR-8085, hsa-miR-8087, hsa-miR-873-3p, hsa-miR-874-3p, hsa-miR-875-3p, hsa-miR-877-3p, hsa-miR-887-5p, hsa-miR-890, hsa-miR-892c-5p, hsa-miR-924, hsa-miR-92a-3p,
hsa-miR-92b-3p, hsa-miR-93-3p, hsa-miR-93-5p, hsa-miR-935, hsa-miR-937-5p, hsa-miR-938, hsa-miR-941, hsa-miR-98-5p, hsa-miR-99b-5p
